# primary autosomal recessive microcephaly 22

Organism: Danio rerio
Source: Alliance of Genome Resources disease annotations
Evidence codes: IEA electronic annotation

A primary autosomal recessive microcephaly that has material basis in homozygous or compound heterozygous mutation in the NCAPD3 gene on chromosome 11q25.

Associated genes (1):
- ncapd3 (non-SMC condensin II complex, subunit D3): implicated via orthology, IEA based on NCAPD3 (Hsa)

Identifier: DOID:0051033
Synonyms: MCPH22
Parent terms: is a autosomal recessive primary microcephaly
